Organism: Nakaseomyces glabratus CBS 138
Source: Gene Ontology annotations
Aspect: biological process
Evidence codes: IEA electronic annotation

Genes annotated directly (1):
- CAGL0K01133g: acts upstream of or within, IEA

Further genes annotated to more specific terms (2):
CAGL0D01474g CAGL0K02783g

GO term: negative regulation of actin filament polymerization
Any process that stops, prevents, or reduces the frequency, rate or extent of actin polymerization.
Identifier: GO:0030837
Synonyms: down regulation of actin filament polymerization; down-regulation of actin filament polymerization; downregulation of actin filament polymerization; negative regulation of actin polymerization
Parent terms: is a regulation of actin filament polymerization; is a negative regulation of protein polymerization; is a negative regulation of cytoskeleton organization; is a negative regulation of supramolecular fiber organization
Regulates: negatively regulates actin filament polymerization
Child terms with annotated genes: actin filament capping (2)
